Organism: Homo sapiens
Source: Harmonizome dataset WikiPathways Pathways 2024
Set type: pathway
Association: protein-pathway associations from curated pathways
Measurement: association by literature curation

Genes (28):
- ADAM17 (ADAM metallopeptidase domain 17)
- FCGR3A (Fc gamma receptor IIIa)
- GZMB (granzyme B)
- BMI1 (BMI1 proto-oncogene, polycomb ring finger)
- MYC (MYC proto-oncogene, bHLH transcription factor)
- PVR (PVR cell adhesion molecule)
- KLRK1 (killer cell lectin like receptor K1)
- CCL1 (C-C motif chemokine ligand 1)
- NCR3 (natural cytotoxicity triggering receptor 3)
- PRF1 (perforin 1)
- FOXO1 (forkhead box O1)
- TNF (tumor necrosis factor)
- CCL5 (C-C motif chemokine ligand 5)
- NCR1 (natural cytotoxicity triggering receptor 1)
- GATA2 (GATA binding protein 2)
- MICA (MHC class I polypeptide-related sequence A)
- KLRC4-KLRK1 (KLRC4-KLRK1 readthrough)
- MICB (MHC class I polypeptide-related sequence B)
- ADAM10 (ADAM metallopeptidase domain 10)
- CCL4 (C-C motif chemokine ligand 4)
- CCL3 (C-C motif chemokine ligand 3)
- TIGIT (T cell immunoreceptor with Ig and ITIM domains)
- IFNG (interferon gamma)
- CSF2 (colony stimulating factor 2)
- NCR3LG1 (natural killer cell cytotoxicity receptor 3 ligand 1)
- CCL2 (C-C motif chemokine ligand 2)
- CD226 (CD226 molecule)
- CD96 (CD96 molecule)

Gene set: Interactions of natural killer cells in pancreatic cancer
Link: https://www.wikipathways.org/pathways/WP5092.html
